SIX2 human tf ARCHS4 coexpression
Homo sapiens, Enrichr library ARCHS4 TFs Coexp

Set type: genes whose expression correlates most with the named gene across public RNA-seq samples
Resource: http://amp.pharm.mssm.edu/archs4

Genes (299):
PLPP7, TLX3, CFAP73, STAC3, CETN2, PACSIN3, TIMP2, KCNJ12, TSPAN1, PRR29, ANTXR1, ODAD3, TNNI1, DRC1, CNGA4, AMY1C, PGM1, CFAP100, CRACDL, MAP4, ZNF768, CTNNA1, SIX1, ZNF703, CFAP157,
NHLRC4, MUC4, LAMB2, TRIM67, COL1A1, AQP5, JPH2, RASIP1, CACNG1, MSMB, NWD1, CYP4B1, SLC25A10, MACROD1, DNAH9, LRFN4, CTB-50L17.10, LBX1, SAXO2, MAP3K19, ERICH3, PEG10, CARM1, CAPN2, IGFBP2,
CCDC78, CLIC6, DUSP13B, A4GALT, ODAD1, ZDHHC1, ALDH3B1, DCDC2B, DCLK1, PSCA, DRC3, SUN1, CHST3, CENPB, TBX1, ASB1, WFDC2, KLHL38, HDLBP, WFDC6, ARHGAP39, DVL1, UBFD1, IFT140, DNAH12,
CLXN, DRC7, TMOD4, LRP11, SYDE1, MAPK15, CROCC, RSPH1, FSTL3, TRAK1, AKT1S1, KAZALD1, COL5A1, YBX1, CFAP46, SPARC, FOXC2, CACNG6, CUEDC1, PALLD, SLC39A7, TEKT4, DZIP1L, NR2F6, ART1,
FUBP3, DAG1, FAM168B, TEAD4, NES, LRRC23, CABCOCO1, HDGF, SDK1, APP, CDHR3, TEKT1, HEY1, DNAH5, ASB5, WNT9A, CDC42EP1, TNNT3, GDF10, EMD, CELSR1, CFAP65, CXCL17, PKM, INPPL1,
PXDNL, BAIAP2, ADSS1, ATAD3A, TMEM231, MAST2, CFAP77, MUC5AC, PRR15, SPAG6, CHST9, CACNA2D1, VIM, FAM216B, U2AF2, HOXA11, FOXJ1, TPPP3, CCDC190, TMEM52, PTN, ENDOG, DNAAF1, CDON, MORN5,
COL5A2, LDLRAD1, CFAP45, UBXN10, MYLK2, FYCO1, ALDH3A1, STRN4, ZMYND10, CIBAR2, HOXC11, NPTX2, HNRNPUL2-BSCL2, ABL1, B4GALT2, PTPRU, DNAI1, CAV3, TUBB4B, ZIC1, ROPN1L, DBN1, GLIS1, DHRS9, TENM3,
SPEF1, C22orf23, CDC42BPB, PTPN11, GALNT2, AQP3, CYP2F1, SLPI, FOXC1, CAPS, UBE2M, GOLGA2P10, TNNT1, GYS1, C11orf16, CFAP52, PTMS, VEGFA, TEAD1, MAZ, TMEM250, SGCA, AC005943.2, DMPK, UNC119B,
PRKACA, CD164L2, PAX9, NHERF2, LRRC71, AFAP1, TMEM190, VWA3B, CSNK1E, RAPSN, DNAH10, LRRC46, DNAAF3, OLFML2A, FHL3, TUBA4B, MS4A8, CAPNS1, DLEC1, KDELR1, SPATA18, CHPF, ALKBH5, DNAI2, CFAP43,
PPP1R14B, SNTN, PLEKHS1, TMEFF1, BASP1, CAPSL, LRRC10B, HOXC10, TRPV4, PRKAG3, SENP3, ATP2A2, CFAP263, C1orf87, CROCC2, KIF1C, STOML3, RNF40, CCDC17, BPIFB1, CR392000.1, RSPH4A, ECE1, ACTA1, SETD7,
SLC44A4, CLUH, CDKN2A, COL21A1, C11orf97, IFT172, TPM2, SYPL2, ASB10, PCDHGB6, SERPINB11, GPC1, TNNC2, CFAP90, ZNF503, CFAP184, SCGB1A1, DNAH3, ADH7, GAS2L2, CCDC33, CIMIP1, LY6K, MSLN, BPIFA1,
VGLL2, CFAP126, COX6A2, DYNC2I2, RRAD, LOC102723475, PRDX5, FAM81B, CRTAP, MRC2, PPP1R3C, CIMIP2B, CAPN9, CFAP141, PLEKHG7, GRIA1, NFE2L1, RP11-467J12.4, WDR38, ZNF664, SCARF2, DNAH2, ECRG4, RCN1
